GO term: structural constituent of cytoskeleton
Species: Xenopus tropicalis
Database: Gene Ontology annotations
Description: The action of a molecule that contributes to the structural integrity of a cytoskeletal structure.
Identifier: GO:0005200
Parent terms: is a structural molecule activity
Child terms with annotated genes: structural constituent of postsynaptic actin cytoskeleton (1); structural constituent of postsynaptic intermediate filament cytoskeleton (3)
Aspect: molecular function
Evidence codes: IBA biological aspect of ancestor; IEA electronic annotation

Genes annotated directly: enables, IEA (10):
LOC100497157, sptb, sptbn1, sptbn2, sptbn4, tln1, tln2, tuba1a, tuba1cl, tubal3.2

Genes annotated directly: enables, IEA; IBA (21):
- tubb4b (tubulin beta 4B class IVb)
- tubb3 (tubulin beta 3 class III)
- tuba1b (tubulin alpha 1b)
- tubb1 (tubulin beta 1 class VI)
- tubal3 (tubulin alpha like 3 gene 1)
- lmna (lamin A/C)
- tubb2b (tubulin beta 2B class IIb)
- tuba4a (tubulin alpha 4a)
- tuba8 (tubulin alpha 8)
- tubb (tubulin beta class I)
- tuba1l (tubulin alpha 1 like)
- tubz1 (zeta tubulin)
- tubd1 (tubulin delta 1)
- tubb6 (tubulin beta 6 class V)
- synm (synemin)
- tubb4a (tubulin beta 4A class IVa)
- tuba1c (tubulin alpha 1c)
- tuba1al (tubulin alpha 1a like)
- tuba1cl.2 (tubulin alpha 1c like, gene 2)
- tuba5 (tubulin alpha 5)
- lmnb1 (lamin B1)

Genes annotated directly: enables, IBA (23):
- actrt2 (actin related protein T2)
- acta4 (actin alpha 4)
- actr10 (actin-related protein 10 homolog)
- actc1 (actin, alpha, cardiac muscle 1)
- neff1 (neuronal intermediate filament family member 1)
- nefm (neurofilament medium chain)
- lmnb2 (lamin B2)
- acta2 (actin alpha 2, smooth muscle)
- acta1 (actin, alpha 1, skeletal muscle)
- actr3 (ARP3 actin-related protein 3 homolog)
- hes5.3 (hes family bHLH transcription factor 5, gene 3)
- plec (plectin)
- actb (actin, beta)
- prph (peripherin)
- actr2 (ARP2 actin-related protein 2 homolog)
- lmnb3 (lamin B3)
- des.2 (desmin, gene 2)
- actr1a (ARP1 actin related protein 1 homolog A)
- vim (vimentin)
- tuba1cl.3 (tubulin alpha 1c like, gene 3)
- MGC75582 (MGC75582, possible similarity to act2)
- des (desmin, gene 1)
- tube1 (tubulin epsilon 1)

Further genes annotated to more specific terms (4):
- nefh (neurofilament heavy chain)
- actg1 (actin gamma 1)
- ina (internexin neuronal intermediate filament protein alpha)
- nefl (neurofilament light chain)
